Organism: Homo sapiens
Source: miEAA, GO Annotations indirect mature

microRNAs (2):
- hsa-miR-335-5p
- hsa-miR-197-3p

microRNA set: perinuclear theca (GO:0033011)
